ZNF705E (zinc finger protein 705E, pseudogene)
Homo sapiens, ChEA3 tissue library, fibroblast

Content: genes co-expressed with the factor in samples of this tissue

Co-expressed genes (300):
USP17L18, OR11H4, TARS2P1, PRSS58, OR52E6, CTD-2343P13.1, OR4A46P, C7orf33, RP11-638L3.2, RP3-492P14.2, OR4C9P, BECN1P2, OR10T2, RP13-977E11.1, CH507-236L23.4, CT45A2, AC092646.1, UGT2B25P, ANKRD26P2, OR4C14P, IFNWP18, CTD-2564P9.3, IGHV3-57, IGKV1-37, ZNF285CP,
IGHEP1, OR4A18P, RP11-810K23.10, RP11-983G14.5, AC062016.3, AC016907.2, RP11-589F4.2, OR6C74, RP11-127H13.1, OR13C8, VN1R9P, OR5L2, RP11-983G14.2, AC079776.6, RP11-61D1.3, IGHV3-42, MTCYBP20, CLDN25, RP4-555N2.4, CCDC166, TSPY10, AC006022.4, OR7E8P, RP11-775A1.2, RP11-813N20.2,
TRIM43CP, OR1X5P, FAM90A6P, ANHX, OR6B2, MTND2P11, AP001425.14, RP1-272E8.2, RP11-266I3.9, AGGF1P4, KRTAP12-2, KRTAP4-6, OR4V1P, AC016908.1, AC012075.1, MAGEA7P, CBLN4, CRYAA, FAM90A14, RP11-554D14.1, GLYATL3, IGHV1OR15-3, RP11-91K8.4, FAM90A5, EIF2AP4,
CYP11B2, FNDC3CP, OR4G1P, RAC1P8, CSHL1, RP11-500M10.1, DUX4L20, DUX4L22, DUX4L23, DUX4L24, RP11-402P6.15, DUX4L25, KRTAP10-5, OR4A43P, MGAT2P2, RP11-60C6.3, RP11-646J21.7, WBP1LP1, SLITRK2, RP11-59E19.3, GSTA7P, GCSHP1, OR2M5, IL22RA2, VN1R96P,
GUCA2B, GTF2IP3, OR7E25P, SPATA31D2P, CEACAM18, MTND4P34, OR4D11, OR5M8, LRIT2, DSCR4, RNASE9, RP11-368M16.10, GHC-602D8.2, OR9A1P, OR4K1, RP11-81M19.1, TNP2, AC007115.3, MAGEB16, HM190170.1, SSU72L2, RP11-68L18.2, STATH, NXNP1, THAP12P5,
RP11-90K18.1, VN1R5, MROH2A, NIPA2P1, RP11-659P15.2, SALL4P2, RP11-314A15.2, OR1G1, NKX6-3, RP11-321E2.8, CTC-344H19.6, CLDN17, RP11-126O22.4, RP11-536C10.20, RP11-382F24.1, MS4A8, SPPL2C, PGBP, UGT2A3, SLC38A8, TRIM49D2, SCGB1D1, DUX4L35, OR2M4, CICP18,
OR4D7P, REXO1L12P, OR9L1P, EXOGP1, FGF3, NMNAT1P2, CCDC63, RP11-1360M22.2, RP11-810K23.6, EIF4BP4, BSNDP4, AC103564.6, RP13-266I11.1, SIGLEC28P, AC073135.8, CICP6, FOXD4L4, GOLGA8CP, OR52M2P, TSPY3, AC069513.1, AC098826.5, TUBA3GP, AC079355.1, GOLGA6B,
RP11-294C11.1, CENPUP1, UGT2B26P, MYO5BP2, DUX4L16, CCDC187, RP11-404F10.6, PVALEF, OR2Y1, PPP1R14BP5, ZDHHC20P4, CLEC19A, MAGEA11, AGGF1P5, PTCD2P2, MRGPRX4, RP11-342M3.2, TCP10L3, PHB1P17, PPP1R26P4, KRABD5P1, TGM7, CXCR2P1, FAM90A27P, POM121L8P,
SLC9B1P2, CTD-2557P19.4, GGT3P, ZNF209P, SFTPA1, APOBEC1, TACC1P1, TRPC7, FAM47B, FAM90A24, RESP18, PRR20C, SERPINA4, SLC22A24, KCNK4, LCN6, NLRP13, TAS2R62P, GPR6, RP11-603B13.1, RP11-119H12.3, OR7E121P, CH507-210P18.3, SLC2A3P2, RP4-614C10.3,
RP11-216M21.4, RP1-300I2.2, REG1B, RP11-335L23.2, ACTRT1, LRIT1, AC111200.7, TRIML1, MTND5P27, LIPF, RP11-203F10.1, SLC22A8, CALCA, KRT37, RP11-399D15.1, TUBA3C, OR10AD1, CCNB2P1, WNT1, GAS2L1P2, ZNF971P, CTC-235G5.2, MTCYBP29, KNOP1P5, UBTFL5,
CEACAMP3, RP11-463J7.1, RP11-643A5.1, RP13-359K18.1, NENFP3, RP11-536P16.5, RP11-265D19.8, MTND5P34, RP11-774G5.1, RP11-758H6.1, SLC17A3, MTCYBP8, IGHV1OR15-9, RP11-107P7.2, AF003529.2, OR5AQ1P, RP11-550A9.1, RP11-123G9.1, DRD5P2, VN1R35P, TUBBP11, RP11-521C20.1, IGHV3OR16-16, RP11-323K10.1, OR11H5P,
CTC-394G3.2, DEFB106A, RIOK3P1, VN1R66P, SAPCD2P4, B4GALNT2P1, OR4C11, RP11-1109M24.15, RP5-1025A1.2, RBMY1J, RPS2P25, OSBPL9P4, YRDCP3, RP11-468N14.09, RP11-188P8.3, OR8A3P, RP1-164L12.1, SSR1P1, CDK2AP2P3, OR5M1, RP11-312A15.1, RP11-728D14.6, TRAV14DV4, OR5AP1P, SNX18P14
